# tRNA aminoacylation

Organism: Pseudomonas aeruginosa PAO1
Source: Gene Ontology annotations
Aspect: biological process
Evidence codes: IEA electronic annotation

The chemical reactions and pathways by which the various amino acids become bonded to their corresponding tRNAs. The most common route for synthesis of aminoacyl tRNA is by the formation of an ester bond between the 3'-hydroxyl group of the most 3' adenosine of the tRNA and the alpha carboxylic acid group of an amino acid, usually catalyzed by the cognate aminoacyl-tRNA ligase. A given aminoacyl-tRNA ligase aminoacylates all species of an isoaccepting group of tRNA molecules.

Genes annotated directly: involved in, IEA (7):
pheS, PA4724, gltX, alaS, glnS, thrS, PA2106

Further genes annotated to more specific terms (20):
- argS (arginine--tRNA ligase)
- aspS (aspartate--tRNA ligase)
- cysS (cysteine--tRNA ligase)
- gatB (aspartyl/glutamyl-tRNA amidotransferase subunit B)
- gatC (aspartyl/glutamyl-tRNA amidotransferase subunit C)
- glyQ (glycine--tRNA ligase subunit alpha)
- glyS (glycine--tRNA ligase subunit beta)
- hisS (histidine--tRNA ligase)
- ileS (isoleucine--tRNA ligase)
- leuS (leucine--tRNA ligase)
- lysS (lysine--tRNA ligase)
- metG (methionine--tRNA ligase)
- PA4939 (ATP phosphoribosyltransferase)
- pheT (phenylalanine--tRNA ligase subunit beta)
- proS (proline--tRNA ligase)
- serS (serine--tRNA ligase)
- trpS (tryptophan--tRNA ligase)
- tyrS1
- tyrS2
- valS (valine--tRNA ligase)

Identifier: GO:0043039
Synonyms: aminoacyl-tRNA biosynthesis; aminoacyl-tRNA biosynthetic process; tRNA charging
Parent terms: is a tRNA metabolic process; is a amino acid activation
Child terms with annotated genes: tRNA aminoacylation for protein translation (25); glutaminyl-tRNAGln biosynthesis via transamidation (2)
